Organism: Homo sapiens
Source: miEAA, miRBase Seed family mature

microRNAs (1):
hsa-miR-4530

microRNA set: CCAGCAG
